Organism: Schizosaccharomyces pombe
Source: PomBase single-locus phenotype annotations

Genes whose perturbation gives this phenotype (2):
- erg25 (C-4 methylsterol oxidase): erg25+ (wild_type, Overexpression, microscopy) PMID:31217286
- pxl1 (paxillin-like protein Pxl1): pxl1delta (deletion, microscopy) PMID:18256290

Phenotype: abnormal actomyosin contractile ring myosin filament organization
A cytokinesis phenotype observed in the vegetative growth phase of the life cycle in which myosin filaments are not localized normally within the actomyosin contractile ring.
Identifier: FYPO:0000231
Synonyms: abnormal actomyosin contractile ring myosin filament organisation; abnormal actomyosin contractile ring myosin filament organization during vegetative growth; abnormal cytokinetic contractile ring myosin filament organization; abnormal mitotic contractile ring myosin filament organization
Parent terms: is a abnormal cytokinesis during vegetative growth; is a abnormal actin cytoskeleton organization during vegetative growth
